Organism: Drosophila melanogaster
Source: FlyBase phenotype annotations (phenotypic class, or the anatomical structure affected)

Genes whose perturbation gives this phenotype (6):
- Pka-C1 (Protein kinase, cAMP-dependent, catalytic subunit 1): Pka-C1<B3> (embryonic stage) PMID:34382936; Pka-C1<A13> (embryonic stage) PMID:34382936; Pka-C1<H2> (embryonic stage) PMID:34382936
- loco (locomotion defects): loco<Δ13> (embryonic stage) PMID:34382936
- udt (undicht): udt<f03018> (embryonic stage) PMID:30726744; udt<Δ> (embryonic stage) PMID:30726744
- Rho1 (Rho1): Rho1<E3.10> (embryonic stage) PMID:34382936; Rho1<1B> (embryonic stage) PMID:34382936
- mir-285 (mir-285 stem loop): mir-285<KO.w-> (larval stage) PMID:28265104; mir-285<KO.w-> (adult stage) PMID:28265104
- Strn-Mlck (Stretchin-Mlck): Strn-Mlck<c02860> (embryonic stage) PMID:34382936; Strn-Mlck<C234> (embryonic stage) PMID:34382936; Strn-Mlck<C234> (larval stage) PMID:34382936

Further genes annotated to more specific terms (30):
- abd-A (abdominal A)
- amn (amnesiac)
- aurA (aurora A)
- bnl (branchless)
- cold (coiled)
- egh (egghead)
- ey (eyeless)
- eya (eyes absent)
- Fak (Focal adhesion kinase)
- fzr (fizzy-related)
- gcm (glial cells missing)
- gish (gilgamesh)
- hh (hedgehog)
- hkb (huckebein)
- how (held out wings)
- mam (mastermind)
- mir-8 (mir-8 stem loop)
- mir-9a (mir-9a stem loop)
- N (Notch)
- nej (nejire)
- Nf1 (Neurofibromin 1)
- Ntan1 (N-terminal amidohydrolase 1)
- numb (numb)
- poe (purity of essence)
- Rbp9 (RNA-binding protein 9)
- so (sine oculis)
- spin (spinster)
- tgo (tango)
- Ubqn (Ubiquilin)
- Ubx (Ultrabithorax)

Phenotype: perineurium
The outer two layers of glial cells that cover the central nervous system and the nerves. The outer layer is the perineurial glial sheath (sometimes referred to as the perineurial sheath outer layer); the inner layer is the subperineurial glial sheath (sometimes referred to as the perineurial sheath inner layer).
Identifier: FBbt:00007090
Parent terms: is a multi-tissue structure; part of nervous system
Child terms with annotated genes: surface glial cell (30); perineurial glial sheath (1); subperineurial glial sheath (21)
